Organism: Homo sapiens
Source: Enrichr library lncHUB lncRNA Co-Expression
Set type: genes whose expression correlates most with the named gene across public RNA-seq samples
Resource: https://amp.pharm.mssm.edu/lnchub/

Genes (100):
- A1CF (APOBEC1 complementation factor)
- ABCA6 (ATP binding cassette subfamily A member 6)
- ABCB11 (ATP binding cassette subfamily B member 11)
- ABCB4 (ATP binding cassette subfamily B member 4)
- ABCG8 (ATP binding cassette subfamily G member 8)
- AGXT (alanine--glyoxylate aminotransferase)
- AMDHD1 (amidohydrolase domain containing 1)
- ANG (angiogenin)
- AOX1 (aldehyde oxidase 1)
- APOB (apolipoprotein B)
- APOC3 (apolipoprotein C3)
- APOC4 (apolipoprotein C4)
- APOH (apolipoprotein H)
- AQP9 (aquaporin 9)
- ASB4 (ankyrin repeat and SOCS box containing 4)
- CFHR1 (complement factor H related 1)
- CFHR2 (complement factor H related 2)
- CFHR5 (complement factor H related 5)
- CILP2 (cartilage intermediate layer protein 2)
- CLDN14 (claudin 14)
- COX7B2 (cytochrome c oxidase subunit 7B2)
- CPB2 (carboxypeptidase B2)
- CPN2 (carboxypeptidase N subunit 2)
- CYP2A13 (cytochrome P450 family 2 subfamily A member 13)
- CYP7A1 (cytochrome P450 family 7 subfamily A member 1)
- CYP8B1 (cytochrome P450 family 8 subfamily B member 1)
- DAO (D-amino acid oxidase)
- DCAF8L2 (DDB1 and CUL4 associated factor 8 like 2)
- EPHX1 (epoxide hydrolase 1)
- ETNK2 (ethanolamine kinase 2)
- F13B (coagulation factor XIII B chain)
- F5 (coagulation factor V)
- F7 (coagulation factor VII)
- F9 (coagulation factor IX)
- GAS2 (growth arrest specific 2)
- GBP7 (guanylate binding protein 7)
- GCK (glucokinase)
- GLYCTK (glycerate kinase)
- GOLT1A (golgi transport 1A)
- GPLD1 (glycosylphosphatidylinositol specific phospholipase D1)
- GUCA1C (guanylate cyclase activator 1C)
- HCN3 (hyperpolarization activated cyclic nucleotide gated potassium channel 3)
- HJV (hemojuvelin BMP co-receptor)
- HORMAD2 (HORMA domain containing 2)
- HSD11B1 (hydroxysteroid 11-beta dehydrogenase 1)
- IL27 (interleukin 27)
- ITIH3 (inter-alpha-trypsin inhibitor heavy chain 3)
- KCNH6 (potassium voltage-gated channel subfamily H member 6)
- KNG1 (kininogen 1)
- LINC02898 (long independently transcribed non-coding RNA 2898)
- LPA (lipoprotein(a))
- LRAT (lecithin retinol acyltransferase)
- MAGEC2 (MAGE family member C2)
- MASP2 (MBL associated serine protease 2)
- MSMO1 (methylsterol monooxygenase 1)
- NDUFAF1 (NADH:ubiquinone oxidoreductase complex assembly factor 1)
- NPB (neuropeptide B)
- NR1I3 (nuclear receptor subfamily 1 group I member 3)
- OAF (out at first homolog)
- OR10J5 (olfactory receptor family 10 subfamily J member 5)
- OR52J3 (olfactory receptor family 52 subfamily J member 3)
- OR5H2 (olfactory receptor family 5 subfamily H member 2)
- PAGE5 (PAGE family member 5)
- PCYT2 (phosphate cytidylyltransferase 2, ethanolamine)
- PFKFB1 (6-phosphofructo-2-kinase/fructose-2,6-biphosphatase 1)
- PGRMC1 (progesterone receptor membrane component 1)
- PKLR (pyruvate kinase L/R)
- PLG (plasminogen)
- PON1 (paraoxonase 1)
- POR (cytochrome p450 oxidoreductase)
- PPP4R3C (protein phosphatase 4 regulatory subunit 3C)
- PRAMEF11 (PRAME family member 11)
- PRAMEF15 (PRAME family member 15)
- PRAMEF27 (PRAME family member 27)
- RBMY1F (RNA binding motif protein Y-linked family 1 member F)
- RBMY1J (RNA binding motif protein Y-linked family 1 member J)
- RBP4 (retinol binding protein 4)
- RGN (regucalcin)
- RGSL1 (regulator of G protein signaling like 1)
- SEC16B (SEC16 homolog B, endoplasmic reticulum export factor)
- SERPINA10 (serpin family A member 10)
- SERPINA5 (serpin family A member 5)
- SERPINC1 (serpin family C member 1)
- SERPIND1 (serpin family D member 1)
- SLC13A2 (solute carrier family 13 member 2)
- SLC26A9 (solute carrier family 26 member 9)
- SLC27A5 (solute carrier family 27 member 5)
- SLC30A10 (solute carrier family 30 member 10)
- SSX1 (SSX family member 1)
- SULT2A1 (sulfotransferase family 2A member 1)
- TDRD15 (tudor domain containing 15)
- TFR2 (transferrin receptor 2)
- TTC39C (tetratricopeptide repeat domain 39C)
- UGT2B10 (UDP glucuronosyltransferase family 2 member B10)
- UPB1 (beta-ureidopropionase 1)
- VTN (vitronectin)
- XAGE5 (X antigen family member 5)
- ZNF563 (zinc finger protein 563)
- ZNF648 (zinc finger protein 648)
- ZNF684 (zinc finger protein 684)

Gene set: LINC02741
